# CXCR4

Organism: Mus musculus
Source: Institute of Bioinformatics, Enrichment Map gene sets
Note: members projected from human orthologs

Genes (76):
- Ackr3 (atypical chemokine receptor 3)
- Arrb2 (arrestin, beta 2)
- Bad (BCL2-associated agonist of cell death)
- Bcar1 (breast cancer anti-estrogen resistance 1)
- Cbl (Cbl proto-oncogene)
- Cblb (Cbl proto-oncogene b)
- Ccr5 (C-C motif chemokine receptor 5)
- Cfl1 (cofilin 1, non-muscle)
- Chuk (conserved helix-loop-helix ubiquitous kinase)
- Creb1 (cAMP responsive element binding protein 1)
- Crk (Crk proto-oncogene, adaptor protein)
- Crkl (Crk like proto-oncogene, adaptor protein)
- Cxcl12 (C-X-C motif chemokine ligand 12)
- Cxcr4 (C-X-C motif chemokine receptor 4)
- Dok1 (docking protein 1)
- Egfr (epidermal growth factor receptor)
- Elk1 (ETS transcription factor ELK1)
- Esr2 (estrogen receptor 2 (beta))
- Foxo3 (forkhead box O3)
- Fyb1 (FYN binding protein 1)
- Fyn (Fyn proto-oncogene, Src family tyrosine kinase)
- Gna13 (guanine nucleotide binding protein, alpha 13)
- Gnai1 (G protein subunit alpha i1)
- Grk6 (G protein-coupled receptor kinase 6)
- Gsk3b (glycogen synthase kinase 3 beta)
- Hspa8 (heat shock protein family A (Hsp70) member 8)
- Icam1 (intercellular adhesion molecule 1)
- Ikbkb (inhibitor of kappaB kinase beta)
- Inpp5d (inositol polyphosphate-5-phosphatase D)
- Itgb2 (integrin beta 2)
- Itk (IL2 inducible T cell kinase)
- Jak2 (Janus kinase 2)
- Jak3 (Janus kinase 3)
- Lck (lck proto-oncogene, Src family tyrosine kinase)
- Lcp2 (lymphocyte cytosolic protein 2)
- Limk1 (LIM domain kinase 1)
- Lyn (Lyn proto-oncogene, Src family tyrosine kinase)
- Map2k1 (mitogen-activated protein kinase kinase 1)
- Map2k2 (mitogen-activated protein kinase kinase 2)
- Map2k3 (mitogen-activated protein kinase kinase 3)
- Mapk1 (mitogen-activated protein kinase 1)
- Mapk3 (mitogen-activated protein kinase 3)
- Nck1 (non-catalytic region of tyrosine kinase adaptor protein 1)
- Nfkb1 (nuclear factor of kappa light polypeptide gene enhancer in B cells 1, p105)
- Nfkbia (nuclear factor of kappa light polypeptide gene enhancer in B cells inhibitor, alpha)
- Pik3r1 (phosphoinositide-3-kinase regulatory subunit 1)
- Pik3r2 (phosphoinositide-3-kinase regulatory subunit 2)
- Plcg1 (phospholipase C, gamma 1)
- Plcg2 (phospholipase C, gamma 2)
- Prkcd (protein kinase C, delta)
- Ptk2 (PTK2 protein tyrosine kinase 2)
- Ptk2b (PTK2 protein tyrosine kinase 2 beta)
- Ptpn11 (protein tyrosine phosphatase, non-receptor type 11)
- Ptpn6 (protein tyrosine phosphatase, non-receptor type 6)
- Ptprc (protein tyrosine phosphatase receptor type C)
- Pxn (paxillin)
- Rac1 (Rac family small GTPase 1)
- Rasa1 (RAS p21 protein activator 1)
- Rela (Rela proto-oncogene, NFKB subunit)
- Rhoa (ras homolog family member A)
- Rps6ka2 (ribosomal protein S6 kinase A2)
- Sdc4 (syndecan 4)
- Src (src proto-oncogene, non-receptor tyrosine kinase)
- Stat1 (signal transducer and activator of transcription 1)
- Stat2 (signal transducer and activator of transcription 2)
- Stat3 (signal transducer and activator of transcription 3)
- Stat4 (signal transducer and activator of transcription 4)
- Stat5b (signal transducer and activator of transcription 5B)
- Tff2 (trefoil factor 2 (spasmolytic protein 1))
- Usp14 (ubiquitin specific peptidase 14)
- Vav1 (vav guanine nucleotide exchange factor 1)
- Vav2 (vav guanine nucleotide exchange factor 2)
- Vcam1 (vascular cell adhesion molecule 1)
- Was (Wiskott-Aldrich syndrome)
- Ywhab (tyrosine 3-monooxygenase/tryptophan 5-monooxygenase activation protein, beta polypeptide)
- Zap70 (zeta-chain (TCR) associated protein kinase)
